Organism: Mus musculus
Source: Alliance of Genome Resources disease annotations
Evidence codes: IEA electronic annotation

Associated genes (1):
- Cd3e (CD3 antigen, epsilon polypeptide): implicated via orthology, IEA based on CD3E (Hsa)

Disease: immunodeficiency 18
A primary immunodeficiency disease characterized by onset in infancy or early childhood of recurrent infections with variable severity that has material basis in homozygous or compound heterozygous mutation in the CD3E gene on chromosome 11q23.3.
Identifier: DOID:0111971
Synonyms: CD3-epsilon deficiency; IMD18; immunodeficiency due to defect in CD3-Epsilon
Parent terms: is a autosomal recessive disease; is a primary immunodeficiency disease
